Relations of Homo sapiens TRPM8 in MSigDB transcription factor motif sets, through Pathway Commons

TRPM8 has its expression controlled by CBFA2T2; CBFA2T3; LHX3; POU1F1; PRRX2; RUNX1; VSX1.